Compounds and their targets, DrugCentral
Organism: Mycobacterium leprae (strain TN)

aldesulfone: Dihydropteroate synthase 1 (folP1; inhibitor; mechanism of action; enzyme)
dapsone: Dihydropteroate synthase 1 (folP1; inhibitor; mechanism of action; pIC50 5.9; enzyme)
